Organism: Danio rerio
Source: Alliance of Genome Resources disease annotations
Evidence codes: IEA electronic annotation

Associated genes (2):
- camk2g2 (calcium/calmodulin dependent protein kinase II gamma 2): implicated via orthology, IEA based on CAMK2G (Hsa)
- camk2g1 (calcium/calmodulin dependent protein kinase II gamma 1): implicated via orthology, IEA based on CAMK2G (Hsa)

Disease: autosomal dominant intellectual developmental disorder 59
An autosomal dominant intellectual developmental disorder that has material basis in heterozygous mutation in the CAMK2G gene on chromosome 10q22.
Identifier: DOID:0061033
Synonyms: autosomal dominant mental retardation 59; intellectual developmental disorder 59; MRD59
Parent terms: is a autosomal dominant intellectual developmental disorder
